Organism: Homo sapiens
Source: DisGeNET, all sources
Class: Disease or Syndrome

Score below 0.1, mostly text-mined (6):
- IL4 (interleukin 4)
- IL4R (interleukin 4 receptor)
- IL18 (interleukin 18)
- INSRR (insulin receptor related receptor)
- MEFV (MEFV innate immunity regulator, pyrin)
- NLRP12 (NLR family pyrin domain containing 12)

Disease: Minor oral aphthous ulceration
UMLS: C0585213
